Organism: Homo sapiens
Source: miEAA, GO Annotations indirect mature

microRNAs (10):
hsa-miR-4466 hsa-miR-3614-5p hsa-miR-1470 hsa-miR-6793-3p hsa-miR-675-5p hsa-miR-191-5p hsa-miR-4667-3p hsa-miR-589-3p hsa-miR-122-5p hsa-miR-877-3p

microRNA set: acetoacetate-CoA ligase activity (GO:0030729)
